# Cranial nerve palsies

Organism: Homo sapiens
Source: Enrichr library DisGeNET
Set type: genes associated with a disease
Resource: https://www.disgenet.org

Genes (16):
- DKK1 (dickkopf Wnt signaling pathway inhibitor 1)
- ESCO2 (establishment of sister chromatid cohesion N-acetyltransferase 2)
- EXT1 (exostosin glycosyltransferase 1)
- EXT2 (exostosin glycosyltransferase 2)
- LYST (lysosomal trafficking regulator)
- NLRP3 (NLR family pyrin domain containing 3)
- NOTCH3 (notch receptor 3)
- NRAS (NRAS proto-oncogene, GTPase)
- PTEN (phosphatase and tensin homolog)
- PTPN11 (protein tyrosine phosphatase non-receptor type 11)
- SDHAF2 (succinate dehydrogenase complex assembly factor 2)
- SDHB (succinate dehydrogenase complex iron sulfur subunit B)
- SDHC (succinate dehydrogenase complex subunit C)
- SDHD (succinate dehydrogenase complex subunit D)
- SOST (sclerostin)
- SQSTM1 (sequestosome 1)
